Gene set: catecholamine catabolic process
Species: Homo sapiens
Database: Harmonizome dataset GO Biological Process Annotations 2023
Description: The chemical reactions and pathways resulting in the breakdown of any of a group of physiologically important biogenic amines that possess a catechol (3,4-dihydroxyphenyl) nucleus and are derivatives of 3,4-dihydroxyphenylethylamine. (Gene Ontology, GO_0042424)
Link: http://amigo.geneontology.org/amigo/term/GO_0042424
Set type: biological process
Association: gene-biological process associations from curated gene annotations
Measurement: association by literature curation

Genes (8):
- COMT (catechol-O-methyltransferase)
- DBH (dopamine beta-hydroxylase)
- LRTOMT (leucine rich transmembrane and O-methyltransferase domain containing)
- MAOA (monoamine oxidase A)
- MAOB (monoamine oxidase B)
- MOXD1 (monooxygenase DBH like 1)
- MOXD2P (monooxygenase DBH like 2, pseudogene)
- SULT1A3 (sulfotransferase family 1A member 3)
